# Dyssomnias

Organism: Homo sapiens
Source: Enrichr library DisGeNET
Set type: genes associated with a disease
Resource: https://www.disgenet.org

Genes (11):
PAX6, TIMELESS, IL1B, HCRTR2, FMR1, ATXN3, CDKL5, MAOA, MBD5, IL6, RAI1
